# Elevated expression in Distal convoluted tubule cells (cell type) (part 2 of 2)

Organism: Homo sapiens
Source: Human Protein Atlas

Genes, continued:
- NEXMIF: (cell type enhanced, 120.5 nCPM)
- ENSG00000250349: (group enriched, 25.1 nCPM)
- CRLS1 (cardiolipin synthase 1): (cell type enhanced, 51.3 nCPM)
- NNT (nicotinamide nucleotide transhydrogenase): (cell type enhanced, 275.7 nCPM)
- AGRN: (cell type enhanced, 57.5 nCPM)
- DNAJA3: (cell type enhanced, 27.9 nCPM)
- TSPAN9: (cell type enhanced, 377.4 nCPM)
- USP24: (cell type enhanced, 677.8 nCPM)
- VXN: (cell type enhanced, 6.8 nCPM)
- NUP160: (cell type enhanced, 95.2 nCPM)
- PDCD6: (cell type enhanced, 50.7 nCPM)
- HHAT: (cell type enhanced, 99.8 nCPM)
- PIP4K2B: (cell type enhanced, 38.1 nCPM)
- SRSF6 (serine and arginine rich splicing factor 6): (cell type enhanced, 49.8 nCPM)
- PTH1R: (cell type enhanced, 339.1 nCPM)
- FSTL4: (cell type enhanced, 196.1 nCPM)
- SPICE1: (cell type enhanced, 47.3 nCPM)
- PDE7B: (cell type enhanced, 477.6 nCPM)
- CMC2 (C-X9-C motif containing 2): (cell type enhanced, 70.2 nCPM)
- ARHGAP11B: (cell type enhanced, 2.7 nCPM)
- PKP4 (plakophilin 4): (cell type enhanced, 1480.6 nCPM)
- BDH1: (cell type enhanced, 69.8 nCPM)
- PPFIA1: (cell type enhanced, 127.8 nCPM)
- PRKAG1: (cell type enhanced, 29.2 nCPM)
- FHIT: (cell type enhanced, 2769.7 nCPM)
- ITGB6: (cell type enhanced, 245.5 nCPM)
- GRB14: (cell type enhanced, 461.9 nCPM)
- TPTE: (cell type enhanced, 2.3 nCPM)
- ZNF35: (cell type enhanced, 10.7 nCPM)
- PHF21B: (cell type enhanced, 183.2 nCPM)
- SGK2: (cell type enhanced, 84.7 nCPM)
- ZNF98: (cell type enhanced, 91.9 nCPM)
- ZNF100: (cell type enhanced, 29.7 nCPM)
- A4GALT: (cell type enhanced, 11.5 nCPM)
- GLUD2: (cell type enhanced, 1.2 nCPM)
- CALB1: (cell type enhanced, 244.1 nCPM)
- DACH1: (cell type enhanced, 1034.1 nCPM)
- KL: (cell type enhanced, 308.7 nCPM)
- SNX29: (cell type enhanced, 1155.2 nCPM)
- SDHA: (cell type enhanced, 76.1 nCPM)
- LINGO1 (leucine rich repeat and Ig domain containing 1): (cell type enhanced, 244.0 nCPM)
- RGS3: (cell type enhanced, 116.4 nCPM)
- LRBA: (cell type enhanced, 1526.5 nCPM)
- DHRS11: (cell type enhanced, 8.6 nCPM)
- TBL1Y: (cell type enhanced, 57.1 nCPM)
- CLDN12: (cell type enhanced, 42.1 nCPM)
- PRKAA2: (cell type enhanced, 221.7 nCPM)
- PLCL1: (cell type enhanced, 2270.6 nCPM)
- OTUD1 (OTU deubiquitinase 1): (cell type enhanced, 6.5 nCPM)
- RGL3: (cell type enhanced, 237.0 nCPM)
- MED22: (cell type enhanced, 5.7 nCPM)
- NT5DC4: (cell type enhanced, 2.9 nCPM)
- SAP25: (cell type enhanced, 8.1 nCPM)
- LDAF1: (cell type enhanced, 30.9 nCPM)
- IPO4: (cell type enhanced, 1.1 nCPM)
- ATP6V0A4: (cell type enhanced, 560.6 nCPM)
- PANK1: (cell type enhanced, 61.7 nCPM)
- SULT1A3: (cell type enhanced, 1.2 nCPM)
- VPS53: (cell type enhanced, 153.6 nCPM)
- NECAP1: (cell type enhanced, 14.6 nCPM)
- SPIN4: (cell type enhanced, 2.2 nCPM)
- CEP43: (cell type enhanced, 78.0 nCPM)
- CCDC71L: (cell type enhanced, 1.3 nCPM)
- GPRASP3: (cell type enhanced, 18.7 nCPM)
- GOLGA8M: (cell type enhanced, 6.3 nCPM)
- NPIPA7: (cell type enhanced, 1.3 nCPM)
- STPG2: (cell type enhanced, 383.6 nCPM)
- ZKSCAN7 (zinc finger with KRAB and SCAN domains 7): (cell type enhanced, 9.6 nCPM)
- TACC1: (cell type enhanced, 749.1 nCPM)
- HERC3: (cell type enhanced, 75.1 nCPM)
- LHX1: (group enriched, 292.6 nCPM)
- SEC14L6: (cell type enhanced, 16.8 nCPM)
- XKR6: (cell type enhanced, 481.6 nCPM)
- MTMR9: (cell type enhanced, 38.6 nCPM)
- MRPS5: (cell type enhanced, 83.6 nCPM)
- HPN: (cell type enhanced, 245.2 nCPM)
- STARD8: (cell type enhanced, 26.9 nCPM)
- HOXD8: (cell type enhanced, 82.0 nCPM)
- STK32B: (cell type enhanced, 271.6 nCPM)
- ZNF251 (zinc finger protein 251): (cell type enhanced, 72.9 nCPM)
- EGLN1: (cell type enhanced, 94.6 nCPM)
- TPD52L2 (TPD52 like 2): (cell type enhanced, 34.7 nCPM)
- ME3: (cell type enhanced, 389.8 nCPM)
- DNAJC28: (cell type enhanced, 2.7 nCPM)
- COQ8A: (cell type enhanced, 32.1 nCPM)
- ZSWIM4: (cell type enhanced, 13.9 nCPM)
- MYRFL: (cell type enhanced, 81.0 nCPM)
- ZNF619: (cell type enhanced, 3.0 nCPM)
- MGAT4B: (cell type enhanced, 14.7 nCPM)
- UTP14C (UTP14C small subunit processome component): (group enriched, 10.4 nCPM)
- GLIS2: (cell type enhanced, 22.6 nCPM)
- STXBP4: (cell type enhanced, 229.5 nCPM)
- KCNN3: (cell type enhanced, 123.5 nCPM)
- TMEM213 (transmembrane protein 213): (cell type enhanced, 316.0 nCPM)
- ZNF852: (cell type enhanced, 10.3 nCPM)
- PDXDC1: (cell type enhanced, 150.5 nCPM)
- EVC: (cell type enhanced, 71.4 nCPM)
- REXO4: (cell type enhanced, 15.8 nCPM)
- L3MBTL1: (cell type enhanced, 25.2 nCPM)
- AKT3: (cell type enhanced, 294.1 nCPM)
- C2: (cell type enhanced, 10.1 nCPM)
- POLR2A: (cell type enhanced, 56.5 nCPM)
- RXRB: (cell type enhanced, 12.1 nCPM)
- PGCKA1: (cell type enhanced, 385.3 nCPM)
- KNG1: (group enriched, 648.3 nCPM)
- COBLL1: (cell type enhanced, 2406.5 nCPM)
- LRRC57: (cell type enhanced, 6.4 nCPM)
- GCNT2: (group enriched, 445.5 nCPM)
- DLG5: (cell type enhanced, 95.4 nCPM)
- NRL: (cell type enhanced, 9.9 nCPM)
- LGR4 (leucine rich repeat containing G protein-coupled receptor 4): (cell type enhanced, 1083.9 nCPM)
- EGF: (cell type enriched, 4773.2 nCPM)
- GTF2H2: (cell type enhanced, 36.2 nCPM)
- CCDC198: (cell type enhanced, 236.7 nCPM)
- TBC1D9: (cell type enhanced, 489.9 nCPM)
- AGAP5 (ArfGAP with GTPase domain, ankyrin repeat and PH domain 5): (cell type enhanced, 16.3 nCPM)
- CDK14: (cell type enhanced, 796.5 nCPM)
- ENTREP2: (cell type enhanced, 126.0 nCPM)
- BSND: (cell type enhanced, 10.2 nCPM)
- NBPF19: (cell type enhanced, 28.6 nCPM)
- PRKACA: (cell type enhanced, 21.8 nCPM)
- NRK: (cell type enhanced, 144.7 nCPM)
- AC011043.1: (cell type enhanced, 18.7 nCPM)
- NAP1L4: (cell type enhanced, 239.4 nCPM)
- KANK1: (cell type enhanced, 1880.8 nCPM)
- MC1R: (cell type enhanced, 6.9 nCPM)
- NDE1: (cell type enhanced, 23.3 nCPM)
- MRPS18B: (cell type enhanced, 15.8 nCPM)
- KITLG: (cell type enhanced, 272.0 nCPM)
- SCRIB (scribble planar cell polarity protein): (cell type enhanced, 16.5 nCPM)
- SGPL1: (cell type enhanced, 62.2 nCPM)
- DYRK1B: (cell type enhanced, 8.9 nCPM)
- TIMM23B: (cell type enhanced, 183.8 nCPM)
- KIAA1958: (cell type enhanced, 383.7 nCPM)
- TNK1: (cell type enhanced, 2.1 nCPM)
- MRM1: (cell type enhanced, 5.5 nCPM)
- ZNF727: (group enriched, 11.9 nCPM)
- ENSG00000285085: (cell type enhanced, 1.3 nCPM)
- ZNF99: (cell type enhanced, 12.0 nCPM)
- ANAPC10: (cell type enhanced, 105.7 nCPM)
- NEU1 (neuraminidase 1): (cell type enhanced, 10.7 nCPM)
- TEN1: (cell type enhanced, 5.5 nCPM)
- ZNF502: (cell type enhanced, 5.9 nCPM)
- SHISA3: (cell type enhanced, 14.7 nCPM)
- TRIM71: (cell type enhanced, 23.0 nCPM)
- HOXD10: (cell type enhanced, 95.1 nCPM)
- RNPC3: (cell type enhanced, 624.0 nCPM)
- TPBG: (cell type enhanced, 4.9 nCPM)
- TRAPPC12: (cell type enhanced, 91.2 nCPM)
- TRPM7 (transient receptor potential cation channel subfamily M member 7): (cell type enhanced, 2550.7 nCPM)
- NSF: (cell type enhanced, 142.6 nCPM)
- TCAF2: (cell type enhanced, 5.7 nCPM)
- SETBP1: (cell type enhanced, 589.4 nCPM)
- DEFB1: (cell type enhanced, 488.5 nCPM)
- MARCOL: (cell type enhanced, 6.0 nCPM)
- SVOPL (SVOP like): (cell type enhanced, 90.9 nCPM)
- FREM1: (cell type enhanced, 529.0 nCPM)
- RNASE10: (cell type enhanced, 3.9 nCPM)
- MECOM: (cell type enhanced, 5676.7 nCPM)
- GTF2IRD2: (cell type enhanced, 52.0 nCPM)
- SLC22A2: (cell type enhanced, 16.0 nCPM)
- CGNL1: (cell type enhanced, 973.6 nCPM)
- PLXNB1: (cell type enhanced, 121.2 nCPM)
- ADGRL2: (cell type enhanced, 521.7 nCPM)
- BX004987.1: (cell type enhanced, 1.6 nCPM)
- ZNF559-ZNF177: (cell type enhanced, 32.5 nCPM)
- HMCN1: (cell type enhanced, 252.6 nCPM)
- HOXD9 (homeobox D9): (cell type enhanced, 49.2 nCPM)
- PTH2R: (group enriched, 1640.6 nCPM)
- GAD1: (group enriched, 161.0 nCPM)
- DUSP8: (cell type enhanced, 5.0 nCPM)
- AP2A2: (cell type enhanced, 198.4 nCPM)
- BORCS8-MEF2B: (group enriched, 8.9 nCPM)
- CRK: (cell type enhanced, 53.3 nCPM)
- MYO19: (cell type enhanced, 79.3 nCPM)
- SCAND3 (SCAN domain containing 3): (cell type enhanced, 3.0 nCPM)
- SURF4: (cell type enhanced, 27.0 nCPM)
- ENSG00000269547: (cell type enhanced, 3.6 nCPM)
- SGSM1: (cell type enhanced, 165.3 nCPM)
- POU3F3: (cell type enhanced, 49.2 nCPM)
- SAMD5: (cell type enhanced, 556.6 nCPM)
- ABO: (cell type enhanced, 30.6 nCPM)
- FMO4: (cell type enhanced, 94.2 nCPM)
- KATNAL2: (cell type enhanced, 114.0 nCPM)
- ESRRB: (group enriched, 461.0 nCPM)
- HLF: (cell type enhanced, 124.7 nCPM)
- ENSG00000266202: (cell type enhanced, 20.3 nCPM)
- PAQR5: (cell type enhanced, 292.7 nCPM)
- CNTNAP4: (cell type enhanced, 2.2 nCPM)
- ZNF497: (cell type enhanced, 4.1 nCPM)
- NPY1R: (cell type enhanced, 92.2 nCPM)
- SLC35B4: (cell type enhanced, 150.0 nCPM)
- TMEM101: (group enriched, 254.2 nCPM)
- GOLGA6L4 (golgin A6 family like 4): (cell type enhanced, 6.6 nCPM)
- NPIPA9: (cell type enhanced, 1.0 nCPM)
- PLCL2: (cell type enhanced, 97.7 nCPM)
- ENTREP3: (cell type enhanced, 5.9 nCPM)
- ABCA5: (cell type enhanced, 827.6 nCPM)
- KYAT1 (kynurenine aminotransferase 1): (cell type enhanced, 28.6 nCPM)
- STAC: (cell type enhanced, 110.2 nCPM)
- CCSER1: (cell type enhanced, 3461.7 nCPM)
- PRR3 (proline rich 3): (cell type enhanced, 15.0 nCPM)
- TIGD5: (cell type enhanced, 2.3 nCPM)
- SULT1C2: (cell type enhanced, 334.9 nCPM)
- ITCH: (cell type enhanced, 226.0 nCPM)
- PTPRG: (cell type enhanced, 1727.0 nCPM)
- SLC12A7: (cell type enhanced, 19.4 nCPM)
- CENATAC: (cell type enhanced, 91.6 nCPM)
- LONRF1: (cell type enhanced, 54.4 nCPM)
- FGF9: (cell type enhanced, 99.5 nCPM)
- PRTG: (cell type enhanced, 85.6 nCPM)
- WDR72: (cell type enhanced, 560.4 nCPM)
- CIT: (cell type enhanced, 120.1 nCPM)
- FMN1: (cell type enhanced, 817.3 nCPM)
- ENSG00000254692: (group enriched, 13.6 nCPM)
- PLCG2: (cell type enhanced, 218.4 nCPM)
- MITF: (cell type enhanced, 815.4 nCPM)
- TPTEP2-CSNK1E: (cell type enhanced, 159.8 nCPM)
- ZNF568: (cell type enhanced, 32.0 nCPM)
- MICA: (cell type enhanced, 23.6 nCPM)
- PLEKHH2: (cell type enhanced, 176.6 nCPM)
- ZNF512: (group enriched, 37.1 nCPM)
- F11: (cell type enhanced, 47.4 nCPM)
- KIF12: (cell type enhanced, 94.5 nCPM)
- PTPA: (cell type enhanced, 26.8 nCPM)
- STN1 (STN1 subunit of CST complex): (cell type enhanced, 39.0 nCPM)
- RANBP3L: (cell type enhanced, 230.0 nCPM)
- TUBGCP5: (cell type enhanced, 34.2 nCPM)
- CMTM4: (cell type enhanced, 253.2 nCPM)
- KLHL3 (kelch like family member 3): (cell type enhanced, 668.7 nCPM)
- MAP3K15 (mitogen-activated protein kinase kinase kinase 15): (cell type enhanced, 107.9 nCPM)
- XNDC1N (XRCC1 N-terminal domain containing 1, N-terminal like): (cell type enhanced, 70.0 nCPM)
- ZNF365: (cell type enhanced, 3.0 nCPM)
- SYNRG (synergin gamma): (cell type enhanced, 115.2 nCPM)
- CACNA1D: (cell type enhanced, 583.3 nCPM)
- HSD11B2 (hydroxysteroid 11-beta dehydrogenase 2): (cell type enhanced, 277.6 nCPM)
- CMTR2: (cell type enhanced, 36.0 nCPM)
- SERPINA5: (cell type enhanced, 11.5 nCPM)
- CLCNKB: (group enriched, 204.1 nCPM)
- DYNC2H1: (cell type enhanced, 495.3 nCPM)
- IVNS1ABP: (cell type enhanced, 530.8 nCPM)
- PRICKLE2: (cell type enhanced, 471.7 nCPM)
- DENND11: (cell type enhanced, 36.5 nCPM)
- VWA7: (cell type enhanced, 2.0 nCPM)
- LRCH1: (cell type enhanced, 743.6 nCPM)
- VDR (vitamin D receptor): (cell type enhanced, 210.9 nCPM)
- CHD1L: (cell type enhanced, 42.3 nCPM)
- SUSD4: (cell type enhanced, 144.1 nCPM)
- TCF24: (group enriched, 65.3 nCPM)
- CA10 (carbonic anhydrase 10 (inactive)): (cell type enhanced, 406.8 nCPM)
- DCP1B: (cell type enhanced, 51.3 nCPM)
- IPCEF1: (cell type enhanced, 282.9 nCPM)
- RPH3AL: (cell type enhanced, 46.0 nCPM)
- IQANK1: (cell type enhanced, 12.9 nCPM)
- ZNF500: (cell type enhanced, 17.2 nCPM)
- UMAD1: (group enriched, 280.2 nCPM)
- ENSG00000283782: (cell type enhanced, 98.3 nCPM)
- KANSL1: (cell type enhanced, 550.0 nCPM)
- ACACB: (cell type enhanced, 423.7 nCPM)
- ZNF85: (cell type enhanced, 17.8 nCPM)
- OR8D4: (cell type enhanced, 2.2 nCPM)
- PHLDB2: (cell type enhanced, 453.8 nCPM)
- ASAP3: (cell type enhanced, 63.4 nCPM)
- BCL9: (cell type enhanced, 90.4 nCPM)
- CLDN14: (cell type enhanced, 19.6 nCPM)
- NPIPB13: (cell type enhanced, 20.7 nCPM)
- LRRC61: (cell type enhanced, 5.2 nCPM)
- DCAF7: (cell type enhanced, 78.9 nCPM)
- XKR9: (cell type enhanced, 8.5 nCPM)
- SURF6: (cell type enhanced, 9.1 nCPM)
- DNAJC11: (cell type enhanced, 146.3 nCPM)
- RDH13 (retinol dehydrogenase 13): (group enriched, 43.7 nCPM)
- CA12: (cell type enhanced, 1262.8 nCPM)
- SACK1H: (group enriched, 7.2 nCPM)
- ALKBH6: (cell type enhanced, 4.4 nCPM)
- TRPV6: (cell type enhanced, 8.3 nCPM)
- VPS52: (cell type enhanced, 22.7 nCPM)
- GOLGA6L9: (cell type enhanced, 4.9 nCPM)
- TMSB4Y: (cell type enhanced, 1.3 nCPM)
- TRABD2B: (cell type enhanced, 686.9 nCPM)
- TBC1D24 (TBC1 domain family member 24): (cell type enhanced, 16.4 nCPM)
- ELOVL7: (cell type enhanced, 230.6 nCPM)
- MAML2: (cell type enhanced, 2700.3 nCPM)
- CALCR (calcitonin receptor): (cell type enhanced, 395.7 nCPM)
- FRAS1: (cell type enhanced, 790.3 nCPM)
- ZNF773: (cell type enhanced, 4.8 nCPM)
- RIGI: (cell type enhanced, 24.7 nCPM)
- FAM171A1: (cell type enhanced, 351.3 nCPM)
- BCAP29: (cell type enhanced, 36.5 nCPM)
- PRR13: (cell type enhanced, 32.5 nCPM)
- ADIPOR2: (cell type enhanced, 79.0 nCPM)
- CNNM2: (cell type enhanced, 1824.0 nCPM)
- OOSP1: (cell type enhanced, 1.0 nCPM)
- RBAK-RBAKDN: (group enriched, 57.9 nCPM)
- CPEB4: (cell type enhanced, 1600.3 nCPM)
- LRRC37A3: (cell type enhanced, 143.1 nCPM)
- NELL1: (cell type enhanced, 369.3 nCPM)
- TBC1D30 (TBC1 domain family member 30): (cell type enhanced, 30.8 nCPM)
- HNRNPL: (cell type enhanced, 48.8 nCPM)
- LSM14A: (cell type enhanced, 207.2 nCPM)
- EFNA5: (cell type enhanced, 1532.3 nCPM)
- FRMD7: (cell type enhanced, 2.8 nCPM)
- MCRIP1: (cell type enhanced, 15.8 nCPM)
- DMGDH: (cell type enhanced, 150.5 nCPM)
- SFXN5 (sideroflexin 5): (cell type enhanced, 179.3 nCPM)
- ASAP2: (cell type enhanced, 463.9 nCPM)
- CFAP221: (cell type enhanced, 178.8 nCPM)
- MMP13: (cell type enhanced, 2.0 nCPM)
- CACNB4: (cell type enhanced, 623.7 nCPM)
- EFHD1: (cell type enhanced, 262.3 nCPM)
- ZNF197: (cell type enhanced, 27.5 nCPM)
- ZDHHC14: (cell type enhanced, 573.8 nCPM)
- NAA60: (cell type enhanced, 17.3 nCPM)
- TAF15: (cell type enhanced, 175.2 nCPM)
- ATAT1: (cell type enhanced, 16.7 nCPM)
- UGT8: (cell type enhanced, 88.1 nCPM)
- PAX2: (cell type enhanced, 142.0 nCPM)
- ATP6V0D2: (cell type enhanced, 184.0 nCPM)
- ADGRL1: (cell type enhanced, 19.9 nCPM)
- TOX3: (cell type enhanced, 546.1 nCPM)
- PIGW: (cell type enhanced, 2.0 nCPM)
- SLC37A4: (cell type enhanced, 4.8 nCPM)
- CTNND1: (cell type enhanced, 113.4 nCPM)
- MTMR10: (cell type enhanced, 142.9 nCPM)
- NANOG: (cell type enhanced, 3.3 nCPM)
- CHRFAM7A: (group enriched, 5.4 nCPM)
- RHBG: (cell type enhanced, 107.2 nCPM)
- COL4A3: (cell type enhanced, 849.7 nCPM)
- ACSL4: (cell type enhanced, 905.2 nCPM)
- GALNT9: (cell type enhanced, 7.7 nCPM)
- TRIM73: (cell type enhanced, 27.3 nCPM)
- CPXM2: (cell type enhanced, 258.1 nCPM)
- FNBP4: (cell type enhanced, 140.9 nCPM)
- USP49: (cell type enhanced, 50.7 nCPM)
- MSR1: (cell type enhanced, 172.3 nCPM)
- MLLT6: (cell type enhanced, 101.8 nCPM)
- SCN2A: (cell type enhanced, 751.3 nCPM)
- GPR39: (cell type enhanced, 133.0 nCPM)
- SHROOM4: (cell type enhanced, 208.8 nCPM)
- SLC16A7: (cell type enhanced, 302.0 nCPM)
- PCCA (propionyl-CoA carboxylase subunit alpha): (cell type enhanced, 879.8 nCPM)
- LLGL2: (cell type enhanced, 340.7 nCPM)
- MRNIP (MRN complex interacting protein): (cell type enhanced, 34.5 nCPM)
- SMARCC2: (cell type enhanced, 62.1 nCPM)
- EPB41L1: (cell type enhanced, 287.7 nCPM)
- TRIM26: (cell type enhanced, 66.9 nCPM)
- SMIM17: (cell type enhanced, 1.9 nCPM)
- INTS3: (cell type enhanced, 37.7 nCPM)
- PTGFR: (cell type enhanced, 57.7 nCPM)
- FAM220A: (cell type enhanced, 5.5 nCPM)
- DET1: (cell type enhanced, 28.7 nCPM)
- ICA1: (cell type enhanced, 582.3 nCPM)
- CCDC148: (cell type enhanced, 501.4 nCPM)
- CLMN: (cell type enhanced, 540.4 nCPM)
- ARL17B (ARF like GTPase 17B): (cell type enhanced, 76.9 nCPM)
- ARMCX5: (group enriched, 6.5 nCPM)
- GSDME: (cell type enhanced, 51.5 nCPM)
- SNX10: (cell type enhanced, 363.1 nCPM)
- ACP6: (cell type enhanced, 67.0 nCPM)
- SMIM10L1: (cell type enhanced, 6.6 nCPM)
- TESK2: (cell type enhanced, 19.1 nCPM)
- CATSPERB: (cell type enhanced, 19.1 nCPM)
- HIGD1C: (cell type enhanced, 2.1 nCPM)
- TMEM217: (cell type enhanced, 4.1 nCPM)
- OGDHL: (cell type enhanced, 130.2 nCPM)
- SSTR2: (cell type enhanced, 1.5 nCPM)
- PLPPR1: (cell type enhanced, 344.5 nCPM)
- DEPTOR: (cell type enhanced, 416.6 nCPM)
- ITPKB: (cell type enhanced, 420.3 nCPM)
- ACVR1B (activin A receptor type 1B): (cell type enhanced, 186.3 nCPM)
- SLC43A1: (cell type enhanced, 39.9 nCPM)
- LENG8: (cell type enhanced, 98.3 nCPM)
- RAB11FIP5: (cell type enhanced, 39.5 nCPM)
- ZC3H11B: (group enriched, 9.3 nCPM)
- CLTRN: (cell type enhanced, 4.1 nCPM)
- DNAAF4: (cell type enhanced, 48.1 nCPM)
- NAGLU: (group enriched, 14.6 nCPM)
- TRPM6: (cell type enhanced, 1018.2 nCPM)
- NPIPB3: (cell type enhanced, 8.9 nCPM)
- WDFY2 (WD repeat and FYVE domain containing 2): (cell type enhanced, 582.3 nCPM)
- LAMA1: (cell type enhanced, 161.4 nCPM)
- ITGB5: (cell type enhanced, 223.0 nCPM)
- WNK4: (cell type enhanced, 246.1 nCPM)
- BTBD7: (cell type enhanced, 194.6 nCPM)
- SRSF1: (cell type enhanced, 8.3 nCPM)
- CCDC178: (cell type enhanced, 231.1 nCPM)
